Organism: Homo sapiens
Source: Human Reference Atlas ASCT+B tables
Organ: peripheral nervous system
References: Kiyokawa (2011) https://doi.org/10.1002/ar.21516; https://doi.org/10.1002/ar.21516; Kirch (1995) https://doi.org/10.1016/0006-8993(95)00299-6; https://doi.org/10.1016/0006-8993(95)00299-6

Protein markers (1):
TH

Cell type: ciliary ganglion TH neuron, peripheral nervous system
Located in: main ciliary ganglion
